Organism: Macaca mulatta
Source: Gene Ontology annotations
Aspect: biological process
Evidence codes: IEA electronic annotation

Genes annotated directly (1):
- LRRK2 (leucine rich repeat kinase 2): involved in, IEA

Further genes annotated to more specific terms (1):
BORCS5

GO term: regulation of synaptic vesicle transport
Any process that modulates the frequency, rate or extent of synaptic vesicle transport.
Identifier: GO:1902803
Parent terms: is a regulation of cellular process; is a regulation of transport
Regulates: regulates synaptic vesicle transport
Child terms with annotated genes: positive regulation of synaptic vesicle transport (1); regulation of anterograde synaptic vesicle transport (1)
